Organism: Homo sapiens
Source: Harmonizome dataset HMDB Metabolites of Enzymes
Set type: metabolite
Association: protein-metabolite associations by manual literature curation
Measurement: association by literature curation

Genes (34):
APOA1 APOA4 APOA5 APOB APOC3 APOE CD36 CEL CES1 CETP CPT1A CPT1B CPT2 DGAT1 DGAT2 LIPA LIPC LIPE LIPF LIPG LPL MGLL MOGAT1 MOGAT2 MOGAT3
MTTP P4HB PLB1 PNLIP PNLIPRP1 PNLIPRP2 PNPLA3 PNPLA4 SLC27A1

Gene list: TG(18:3(6Z,9Z,12Z)/22:5(7Z,10Z,13Z,16Z,19Z)/18:4(6Z,9Z,12Z,15Z))
Link: http://www.hmdb.ca/metabolites/HMDB53231
